# Brody myopathy

Organism: Rattus norvegicus
Source: Rat Genome Database disease ontology annotations
Evidence codes: ISO sequence orthology

A neuromuscular disease is characterized by difficulty relaxing muscles and muscle stiffness following exercise or other strenuous activity and is located in skeletal muscles.

Genes annotated directly (1):
- Atp2a1 (ATPase sarcoplasmic/endoplasmic reticulum Ca2+ transporting 1): ISO from CTD; ISO from OMIM; ISO from ClinVar PMID:10914677; 1 more

Identifier: DOID:0050692
Synonyms: autosomal recessive Brody myopathy; Brody disease
Parent terms: is a atrophic muscular disease
